Set: Intestinal Stem Cell Intestine Mouse
Species: Mus musculus
Database: Enrichr library CellMarker 2024
Set type: marker genes of a cell type
Resource: http://bio-bigdata.hrbmu.edu.cn/CellMarker/

Genes (10):
Bmi1, Bmpr1a, Dclk1, Epha1, Hesx1, Hopx, Lgr5, Olfm4, Slc12a2, Smoc2
